Organism: Mus musculus
Source: miRecords validated targets

Validated targets (2):
- Runx2 (runt related transcription factor 2): PMID 21628588
- Smad5 (SMAD family member 5): PMID 18784367, 18723672

microRNA: mmu-miR-135a
